GO term: negative regulation of small intestine smooth muscle contraction
Species: Rattus norvegicus
Database: Gene Ontology annotations
Description: Any process that stops, prevents or reduces the frequency, rate or extent of small intestine smooth muscle contraction.
Identifier: GO:1904348
Synonyms: down regulation of small intestine smooth muscle contraction; down-regulation of small intestine smooth muscle contraction; downregulation of small intestine smooth muscle contraction
Parent terms: is a negative regulation of gastro-intestinal system smooth muscle contraction; is a regulation of small intestine smooth muscle contraction
Regulates: negatively regulates small intestine smooth muscle contraction
Aspect: biological process
Evidence codes: IDA direct assay; IMP mutant phenotype

Genes annotated directly (3):
- Kcnma1 (potassium calcium-activated channel subfamily M alpha 1): involved in, IMP PMID:23647678
- Ptger3 (prostaglandin E receptor 3): involved in, IDA PMID:11991626
- Ptger4 (prostaglandin E receptor 4): involved in, IDA PMID:11991626
